Gene set: Testicular Germ Cell Tumor
Species: Homo sapiens
Database: Enrichr library DisGeNET
Set type: genes associated with a disease
Resource: https://www.disgenet.org

Genes (113):
AFP, AIFM3, AKT1, ALDH7A1, AR, ARAF, ATF7IP, BAK1, BCAR4, BCL10, BMERB1, BSG, CASP3, CCND1, CCND2, CDKL2, CDKN1A, CENPE, CISH, CLUL1, CSF1, CSF1R, DAZL, DMRT1, DNMT1,
ELK1, ENTPD5, ESR1, FGFR3, FHIT, GAB2, GATA4, GCNT1, GDF5, GNAS, GPC3, GPR160, GRB7, GSPT1, GSTK1, GSTM1, GSTP1, GSTT1, HLA-DRB1, HNF1B, HPGDS, HSD17B4, IGHV1-12, JUP, KIT,
KITLG, LHPP, LINC01859, MAD1L1, MCM3AP, MIR199A1, MIR199A2, MIR214, MIR383, MLH1, MMP2, MRC1, MSH2, MYCN, NFKB1, NLRP7, PDE11A, PDE8A, PIK3CA, PIK3CB, PIK3CD, PIK3CG, PITX1, PIWIL1, PIWIL2,
PIWIL4, PKNOX2, POU5F1, PPM1E, PRDM14, PTEN, RAD51C, RBM45, RESF1, RFWD3, SEPTIN4-AS1, SLC12A9, SLC25A44, SLCO6A1, SPRY4, STK10, STK11, TDRD1, TERT, TEX14, TFCP2L1, TFDP2, TGCT1, TGFB1, TIPIN,
TKTL1, TNF, TP53, TRO, TYMSOS, UCK2, UQCC1, XIST, ZFP42, ZFPM1, ZNF257, ZNF638, ZWILCH
